Organism: Homo sapiens
Source: Harmonizome

FNTA, OCLN, PAK2, PPP3CC, PSMD2, SMAD7 (PMC3061884__F7; 100 frequent associations obtained after p value cut off in BLCA with CDCOCA (Pathway Figure Optical Character Recognition, ))
BAD, GSK3B, MDM2, PTEN (PMC2875112__F1a; Targeting Multiple Kinase Pathways. A Change In Paradigm (Pathway Figure Optical Character Recognition, ))
CD14, MMP3, MYD88 (PMC3034925__F1; Simplified schematic representation of the link between LPS-induced microglial activation, inflammatory mediators, and dopaminergic neurodegeneration (Pathway Figure Optical Character Recognition, ))
CD40, FAS, LTA, LTBR, TAC1, TNF (PMC2675004__F1; Crosstalk via the NFKB Signaling System (Pathway Figure Optical Character Recognition, ))
TNF, TRADD, TRAF2 (PMC1698810__F8; Model for the involvement of JAB1 in TNFA signaling pathway (Pathway Figure Optical Character Recognition, ))
AKT1, AKT2, CIDEA, CIDEC (PMC3137012__F8; Hypothesis of insulin signaling pathways associated with the regulation of CIDEA and CIDEC expression in human adipocytes (Pathway Figure Optical Character Recognition, ))
AMPH, MTOR, RHEB, RIN1, TSC2 (PMC2885591__F2; With TOR less is more: a key role for the conserved nutrient sensing TOR pathway in aging (Pathway Figure Optical Character Recognition, ))
ATG13, ATG14, TLR3, TLR7, TLR9, UVRAG (PMC3130144__F6; Molecular mechanism of autophagy with synthesis of cathepsin D (Pathway Figure Optical Character Recognition, ))
EGFR, FYN, GRB2 (PMC2180420__F9; Co-coculture system reveals the involvement of intercellular pathways as mediators of the lutropin receptor (LHR)-stimulated ERK1/2 phosphorylation in Leydig cells (Pathway Figure Optical Character Recognition, ))
ADSL, ATIC, GARS1, GART, GMPS (PMC3122316__F1; F igure 1.– (Pathway Figure Optical Character Recognition, ))
EGF, JUN, PTEN, SMO, SPR (PMC3077214__F1; Signaling pathway components used to test gene-compound interactions (Pathway Figure Optical Character Recognition, ))
CXCR4, ICAM1, MMP9, TNF, VCAM1, XIAP (PMC3141288__F3; Roles of NFKB-mediated inflammatory pathway in cellular transformation, cancer survival, proliferation, invasion, angiogenesis and metastasis (Pathway Figure Optical Character Recognition, ))
CS, IDS, MVD (PMC3161973__F1; Putative mogrosides biosynthesis pathway in Siraitia grosvenorii (Pathway Figure Optical Character Recognition, ))
BCR, LYN, SYK (PMC2728081__F2; Regulation of B-cell entry into the cell cycle (Pathway Figure Optical Character Recognition, ))
AKT1, AKT2, PDK1 (PMC1609106__F8; Regulation of insulin pathway phenotypes by AKT-1 and PDK-1 activation (Pathway Figure Optical Character Recognition, ))
GPD1, GPD2, PC, PSD2 (PMC1087795__F1; Schematic depiction of the S (Pathway Figure Optical Character Recognition, ))
CD44, S1PR1, S1PR3, TNF (PMC3131835__F3; Sphingosine 1-phosphate (S1P) generation and ALI-associated single-nucleotide polymorphism (SNPs) in the S1P biosynthetic pathway (Pathway Figure Optical Character Recognition, ))
GAS1, SKI, SMO (PMC2614485__F6; A simplified Hh signaling pathway, constructed from combined Drosophila and mammalian data (Pathway Figure Optical Character Recognition, ))
CBS, PC, PEMT (PMC3183592__F1; Normal hepatic methionine metabolism (Pathway Figure Optical Character Recognition, ))
CAT, CD36, CPT2, LPL (PMC3176897__F1; Summary of fatty acid and glucose metabolism (Pathway Figure Optical Character Recognition, ))
GRB2, KIT, LAT, SHE (PMC2515131__F2; Signal transduction events initiated by Kit and FcERI leading to specific mast cell responses, and the integration of these pathways for the synergistic enhancement of mast cell mediator release (Pathway Figure Optical Character Recognition, ))
NOTCH2, SHH, SMO (PMC2893682__F7; Interaction scheme of Shh and activated Beta-catenin signaling (Pathway Figure Optical Character Recognition, ))
AGO1, AGO2, AGO3, AGO4 (PMC3096054__F1; miRNA biogenesis pathways and regulatory networks (Pathway Figure Optical Character Recognition, ))
ELF4, ELK4, GSK3B, JUNB, JUND, TF (PMC3013041__F5; Relationship between transcription factors and their regulatory factors (Pathway Figure Optical Character Recognition, ))
ATF4, ATF6, ATF6B, F11, XBP1 (PMC2847412__F1; Endoplasmic reticulum stress response as a potential therapeutic target in multiple sclerosis (Pathway Figure Optical Character Recognition, ))
BHMT, CBS, MTHFR (PMC2874340__F1; Folate cycle, methionine cycle, and transsulfuration pathway (Pathway Figure Optical Character Recognition, ))
DUT, OMP, UNG (PMC2675214__F1; Thymidine biosynthetic pathway (Pathway Figure Optical Character Recognition, ))
DIABLO, FAS, XIAP (PMC1986780__F2; Role of XIAP in the extrinsic and intrinsic cell death signaling pathways (Pathway Figure Optical Character Recognition, ))
CDS1, PC, PGP (PMC3019561__F2; Mitochondria and the synthesis of phospholipids (Pathway Figure Optical Character Recognition, ))
CIT, MET, TYR (PMC2556809__F5; Metabolic model used for the determination of intracellular fluxes (Pathway Figure Optical Character Recognition, ))

Collection: PFOCR Pathway Figure Associations 2023
